# regulation of gastrulation

Organism: Caenorhabditis elegans
Source: Gene Ontology annotations
Aspect: biological process
Evidence codes: IMP mutant phenotype

Any process that modulates the rate or extent of gastrulation. Gastrulation is the complex and coordinated series of cellular movements that occurs at the end of cleavage during embryonic development of most animals.

Genes annotated directly (1):
- pac-1 (GTPase-activating protein pac-1;PH domain-containing protein;Rho-GAP domain-containing protein): involved in, IMP PMID:18583611

Further genes annotated to more specific terms (1):
- sig-7 (Peptidyl-prolyl cis-trans isomerase sig-7)

Identifier: GO:0010470
Parent terms: is a regulation of anatomical structure morphogenesis; is a regulation of embryonic development
Regulates: regulates gastrulation
Child terms with annotated genes: positive regulation of gastrulation (1)
